fucosyltransferase activity
Escherichia coli K-12, Gene Ontology annotations

Catalysis of the transfer of a fucosyl group to an acceptor molecule, typically another carbohydrate or a lipid.

Identifier: GO:0008417
Parent terms: is a hexosyltransferase activity
Child terms with annotated genes: alpha-(1->3)-fucosyltransferase activity (1)
Aspect: molecular function
Evidence codes: IBA biological aspect of ancestor; IDA direct assay; IEA electronic annotation

Genes annotated directly (2):
- wcaE (GDP-Fuc:2/3-O-Ac-alpha-L-Fuc-(1->3)-alpha-D-Glc-PP-Und alpha-(1,4)-fucosyltransferase): enables, IDA PMID:30821147; IBA
- wecF (TDP-N-acetylfucosamine:lipid II N-acetylfucosaminyltransferase): enables, IEA

Further genes annotated to more specific terms (1):
- wcaI (colanic acid biosynthesis fucosyltransferase WcaI)
